Organism: Rattus norvegicus
Source: miEAA, miRWalk GO mature

microRNAs (7):
rno-miR-146a-5p, rno-miR-200a-3p, rno-miR-200b-3p, rno-miR-200c-3p, rno-miR-23b-3p, rno-miR-29a-3p, rno-miR-429

microRNA set: GO0017015 regulation of transforming growth factor beta receptor signaling pathway
